autophagy of mitochondrion
Bos taurus, Gene Ontology annotations

The autophagic process in which mitochondria are delivered to a type of vacuole and degraded in response to changing cellular conditions.

Identifier: GO:0000422
Parent terms: is a autophagy
Child terms with annotated genes: mitophagy (34); mitophagy by internal vacuole formation (1)
Aspect: biological process
Evidence codes: IBA biological aspect of ancestor; IEA electronic annotation; ISS sequence or structural similarity

Genes annotated directly (4):
- CISD2 (CDGSH iron sulfur domain 2): involved in, ISS; IBA
- FBXL4 (F-box and leucine rich repeat protein 4): involved in, IEA
- FBXO7 (F-box protein 7): involved in, ISS
- FUNDC1 (FUN14 domain containing 1): involved in, ISS; IBA

Genes annotated directly: involved in, IBA (7):
A0A3Q1LWN7 ATG12 ATG2A ATG3 FUNDC2 LOC107132671 RB1CC1

Further genes annotated to more specific terms (35):
- A0A3Q1MMZ5
- AMBRA1 (autophagy and beclin 1 regulator 1)
- ARFIP2 (ADP ribosylation factor interacting protein 2)
- ATG13 (autophagy related 13)
- ATG14 (autophagy related 14)
- ATG4A (autophagy related 4A cysteine peptidase)
- ATG4B (autophagy related 4B cysteine peptidase)
- ATG4D (autophagy related 4D cysteine peptidase)
- ATG5 (autophagy related 5)
- ATG7 (autophagy related 7)
- ATG9A (autophagy related 9A)
- ATG9B (autophagy related 9B)
- BECN1 (beclin 1)
- BECN2 (beclin 2)
- BNIP3 (BCL2 interacting protein 3)
- CLEC16A (C-type lectin domain containing 16A)
- EIF2S1 (eukaryotic translation initiation factor 2 subunit alpha)
- GABARAP (GABA type A receptor-associated protein)
- GABARAPL1 (GABA type A receptor associated protein like 1)
- GABARAPL2 (GABA type A receptor associated protein like 2)
- HDAC6 (histone deacetylase 6)
- MAP1LC3A (microtubule associated protein 1 light chain 3 alpha)
- MAP1LC3B (microtubule associated protein 1 light chain 3 beta)
- NIPSNAP1 (nipsnap homolog 1)
- NIPSNAP2 (nipsnap homolog 2)
- NIPSNAP3A (nipsnap homolog 3A)
- OGT (O-linked N-acetylglucosamine (GlcNAc) transferase)
- PHB2 (prohibitin 2)
- PRKN (parkin RBR E3 ubiquitin protein ligase)
- RIMOC1 (RAB7A interacting MON1-CCZ1 complex subunit 1)
- SNX30 (sorting nexin family member 30)
- SPATA18 (spermatogenesis associated 18)
- TIMM23 (translocase of inner mitochondrial membrane 23)
- ULK3 (unc-51 like kinase 3)
- VCP (valosin containing protein)
